Transcription factor: MYB (MYB proto-oncogene, transcription factor)
Organism: Homo sapiens
Source: ChEA3, ReMap ChIP-seq library
Content: genes near the strongest ChIP-seq peaks of the factor, merged over experiments

Putative targets (1453):
MIR6855, MIR4269, TCF7, MIR4736, MIR142, TSPOAP1, CIRBP, MIR5684, JUNB, MIDN, SEMA4D, TMSB4X, CCR7, DDIT4-AS1, PTP4A2, DDIT4, TSPOAP1-AS1, PTPN6, SUPT4H1, RNU7-1, ATP5F1D, C12orf57, CIRBP-AS1, NEAT1, CARNS1,
LINC01891, PPP1CA, MIR200CHG, ZFP36L1, MIR4505, MIR200C, MIR141, PRDX2, RPS6KB2, RHOF, CBARP, LINC01089, TBC1D10C, SETD1B, TRIM41, MIR4638, ANXA2R, LINC00426, CXCR4, LINC01063, MALAT1, CBFA2T3, PHF19, MIR661, TMEM88,
CHST11, RPS6KB2-AS1, PTPRCAP, CYB5D1, PIEZO1, GPR68, MIR4526, CCDC106, HCFC1, FAM174C, TMEM187, DUSP2, HCFC1-AS1, NRROS, CDT1, MIR4513, PIGX, SCARNA12, SELPLG, ZNF581, KDM6B, CSK, ZNF580, NANOS3, PRRT2,
TRIM7, IRF2BPL, ZFP36L2, PAGR1, H4C5, H2BC8, H2AC8, RHOH, CASTOR1, LINC01126, MIR1827, FGR, MAZ, RNA5SP492, ZFP36, IL2RA, RNF44, MIR4530, RNASEH2A, MIR3202-1, H3C6, H2BC7, ARHGAP45, H2AC7, FKBP2,
LINC02288, TMC6, NOTCH1, FAM53B-AS1, CORO1B, H3C4, NALT1, MIR4674, MIR3188, LINC00528, RASA3, RN7SL174P, BID, RAC2, MVP, PPP1R14B, JUND, CDHR2, TMC8, GRK2, LAPTM5, PLEKHG2, LINC02332, PLEC, ZNF784,
H1-3, ZNRD2, ZNRD2-DT, VEGFB, FAM89B, PHB2, IRF2BP2, EMG1, IL40, CCDC88C, IRF1, DNAJC4, MYH9, MIR181C, FIBP, RNU6-1238P, CCDC85B, MIR181D, ZNF775, CARINH, IKZF1, RNU6-761P, EHBP1L1, C9orf78, ABCA7,
PLCB3, TRIM8, H4C6, TRPT1, CD7, LTBP3, LINC01970, NUDT22, ASTL, USP20, REPIN1, CKS1B, SHC1, BCL11B, MIR4258, LCP2, TRABD2A, SEPTIN6, ANKRD13D, LINC00892, CTSW, ERCC1, SMAD3, TMSB10, RNU6-1149P,
LINC01962, BTG2-DT, BTG2, SCYL1, PPM1N, FLAD1, MIR3615, NHERF1, APRT, MIR4316, UBC, BORCS6, H4C4, PYGO2, CRTC2, RTN2, UBASH3A, SASH3, KLF16, CCND3, GFI1, SLC17A9, IER2, STX10, RN7SL684P,
TAF8, ZBTB7B, EFEMP2, U2AF2, WDR1, MIR3186, MIR3198-1, MIR5188, MIR6737, TMEM107, ITGB2, MIR4420, H4C7, PRR7, RNA5SP155, ITGB2-AS1, BHLHE23, FOSL1, LENEP, BBC3, C10orf105, SNORD118, DVL2, TCEA2, PRR7-AS1,
TMEM131L, SOX18, DLG4, MIR324, DNTT, VAMP2, CD40LG, CABP4, VASP, BCOR, NBEAL2, PER1, PBXIP1, GPR152, TLR9, H3C7, NOP53, LINC01749, SH2D3C, FOSB, MIR3190, MIR7850, DENND2D, SNORD23, HIC1,
H2BC9, ORAI2, TBC1D2B, SH2D7, ACADVL, CDK9, MIR3960, CCDC12, PHF23, SNORD96A, TRAC, AKNA, MAPKAPK3, CREB3L4, CISH, TNFRSF1A, SREBF1, TWF2, DENND4B, SOCS1, TMPRSS3, MKNK2, SNHG15, MIR6090, SLC39A1,
LINC01353, LINC02265, SNORA9, RENBP, SNORD95, CCM2, LSM4, MIR4740, CD79A, GID8, PSAP, DIDO1, RMI2, PRKCA-AS1, AIP, CFL1, RNASEH2B, STK17B, RNASEH2B-AS1, MIR612, ABCG1, IQCN, CNN2, OSM, ABHD17A,
PTGER4, H3C11, REXO1, RN7SL391P, SLAMF1, GPR17, TMEM134, IFNAR2, SNORD3J, HNRNPF, POLR2E, LINC01971, H4C13, ARHGEF1, RNU6-487P, MIR212, LCK, GPR137, F12, AHDC1, GABARAP, H1-5, RORC, TLCD1, H4C12,
MIR132, RBM17, MIR4673, CDKN1B, MIR6813, MIR2467, LINC02354, ST3GAL1, TRAJ1, MIR4492, AHNAK, NEK8, ARID5A, PIM2, UBALD2, H4C11, DSCAML1, CDK6, NEK7, ADA, CHI3L2, H2AC16, ATN1, BHLHE40-AS1, MIR6883,
GRK6, TRAJ2, CRACR2B, FXYD2, CALR, AURKB, MYO1G, BAHCC1, ID3, HNRNPL, H2BC15, LZTS1-AS1, MED29, LINC01547, MIR23A, HBS1L, PTMA, PPM1M, PNPLA2, SLX9, PAF1, DGKZ, CCR9, MIR27A, SNORD4B,
MGAT4A, H2AC15, BHLHE40, FAM167B, ITGAL, SNORD42A, FARSA, SPRED2, HSP90AB1, MIR24-2, KIF22, SEPHS2, MIR6515, MUS81, PIM3, MIR6881, MIR6797, MIR6747, SYNGR2, TRAJ3, DNAJB12, SSTR3, ARL5C, BEST2, PFN3,
SNORD4A, FMNL1, INPP4A, FPGS, RN7SL380P, EEF1G, ESYT1, ZC3H10, H2AC14, H2BC14, MIR5190, TOR1A, KLF6, STOML1, PML, LZTFL1, CDC42BPG, MIR6821, H3C10, RGS19, MIR29B2CHG, GIT1, NUDT8, INSIG1, RPL41,
H4C9, CD151, MIR548H2, RHOG, H3C12, OPRL1, H2AC17, TRAJ4, FARSA-AS1, ZNF865, IL10, PRKCQ, PRKCQ-AS1, CD4, TK2, CKLF, CKLF-CMTM1, H2BC17, RAD23A, SECTM1, PRRG2, SNORD42B, RN7SL121P, LDLRAD4-AS1, H2AC11,
LAG3, RN7SL499P, H4C2, RASSF1-AS1, UPK2, H2BC11, H3C8, RNU6-2, RNU7-38P, MIR6752, RASSF1, ZMYND10-AS1, BCL9L, LASP1, ZNF48, HDAC7, MIR4647, STIM1, ANKRD13B, SLC7A6, H2AC13, IZUMO4, XBP1, RACK1, H2BC10,
H2BC13, H3C2, LINC01730, TMEM259, MIR1244-1, STAT5A, MOB3A, SLC7A5, RPL23A, TRAF1, MIR4687, MLF2, PDE4A, FKBP5, SEPTIN1, LRIG1, RN7SL328P, LINC01585, GPS2, H2BC12, FERMT3, SLC35A2, LEF1-AS1, LEF1, NAA10,
TNP2, CHMP2A, H2AC4, TRIM28, ZMYND10, E2F2, LINC01222, LINC02694, H2AC12, ARHGAP4, MZB1, ABCA2, ITGA6, RN7SL525P, SNORA52, ERF, APOLD1, ARPP21-AS1, PLCG1-AS1, ARID3A, MIR6807, RANBP3, MIR3143, PTMS, CAPN10-DT,
CAPN10, C20orf204, TRAJ5, ZNF512B, MIR7846, TNFRSF1B, MIR6088, SLC35B2, LIME1, NINJ2, IGFLR1, BACC1, RBM38, ZBTB35, ZNF771, GSK3A, NPHP4, LINC02908, FUT7, CIMAP1B, GATA3, RAB34, MIR195, GATA3-AS1, MIR497,
MTIF3, TYMP, PIDD1, UBE2M, HASPIN, CCDC9, RPLP2, MYB, MZF1-AS1, PROB1, MIR1181, SCAMP4, PLCG1, ADAT3, CHD3, H4C1, BCL6, EIF5A, ADGRE5, MIR497HG, ACSF3, ANKMY1, AP5S1, CDKN2D, LINC02455,
NR1D1, NAA38, ZBTB45, LINC01977, KCNAB2, PSENEN, SLC4A8, ARL4C, KRI1, U2AF1L4, DBP, RNASEK-C17orf49, SLC2A4RG, TNFAIP3, GALNT6, KCNA2, TRAJ6, DEDD2, ZNF526, KISS1R, FRMD8, CYB561D2, RNASEK, MIR7848, LINC01816,
BLK, ALOX12-AS1, TBX10, FAM167A, CIC, CDC37, HES1, PRM3, NPRL2, MEF2D, TBKBP1, H2BC6, POLM, ABHD14A-ACY1, BAD, H3C1, WNT10A, GPX4, PCBP4, RNPEPL1, SAMD10, OVCA2, FIZ1, TBC1D10A, EFNA2,
C11orf68, SCO2, DRAP1, PRR14, SENCR, UCKL1, XPNPEP2, BCL6B, FAM53B, CD38, RNU7-26P, CD69, TRAF4, ESRRA, H4C8, LINC02574, CD82, HEXIM1, AIRN, POLR2L, MIR5695, LINC00324, CD3D, PRM1, RCSD1,
MIR5787, TSPAN4, PRM2, TRAJ7, TLE3, CSNK1D, RPS19BP1, TBC1D17, WDR74, RNU2-2, TENT5C, LIN37, ANKRD11, ODAD1, SOCS3, SPG7, MBP, SYCE2, JTB, TUSC2, C2CD4D, GGA1, TNFRSF10A, CEP128, CTDSP1,
PRPF6, SLC23A1, STX5, FLT3LG, EHD1, ENO3, ABHD14A, TSSC4, SPATA24, PNKP, ELP5, EMP3, TRMT112, PRDX5, PFN1, GNAI2, NEMP1, SLC35E1, AKT1S1, ATF4, LINC01993, NAB2, NEURL4, TSPAN14, GRINA,
R3HDM4, RARA, MHENCR, CATSPERZ, PMAIP1, NDUFV1, RAPGEF1, KMT2A, RN7SL688P, GMEB2, ACY1, CBX4, NDUFV1-DT, SH3BP1, VSIR, ABHD14B, KLHDC7B, UCKL1-AS1, GLRX, MIR4425, ID1, INPP5D, FBRS, CD3G, LINC01221,
LINC02255, ARHGDIA, GADD45GIP1, TSHR, MCFD2, SLC16A3, ESYT2, CBX8, ST8SIA4, NACC1, CMTM1, ZNF524, DCTPP1, MYL11, TNFAIP8, PKM, PMVK, LKAAEAR1, CYTH1, ZAP70, CTDNEP1, LINC01991, CD68, KCNK4, TRMT1,
MIR33B, RNU6-1262P, PCBP1-AS1, CA11, DBN1, MDM4, SNORA67, NOP53-AS1, SNORD10, KCNN4, MIR26B, WBP1, SNORA48, TRAJ9, TUT1, NR4A1, UCP2, GLB1L, STK16, RPL13A, SMG9, MAP3K14-AS1, IL21R, MIR6777, CACNB1,
KRTCAP2, SPESP1, TRIM46, MSL1, BCL11A, MIR567, ZNF217, PSME2, MPDU1, RNF31, SLC25A45, KMT2B, IFI35, TBC1D10B, EIF4A1, H1-1, MIR1205, TUBA4B, LINC01215, RASA3-IT1, MIR3193, RNU6-384P, TNFSF10, UMODL1, DUSP10,
MOGS, INO80B-WBP1, INO80B, FBXL19, ANP32A, UMODL1-AS1, FBXL19-AS1, SNORA80C, TRAF3IP3, EEIG1, MIR4750, SPRY1, SIT1, PAG1, PPAN-P2RY11, PPAN, PGGHG, RN7SL236P, LINGO4, CXCR6, INTS1, MIR7703, MIR4437, SNORD32A, TNFRSF8,
CASP8, EMC9, WBP2, RNF187, SMARCA2, FAM174B, RPL19, KCNK7, PGS1, H2BC3, MIR6838, SH3KBP1, MIR6787, P4HB, SNORD33, IFITM5, MIR623, LINC01303, CD72, RNU6-927P, SNORD34, TAGLN2, ARID5B, EDEM1, FTL,
GPR19, MIR5093, MIF4GD, RPL27, MIDEAS, SNORD35A, CLDND2, H2BC5, LMAN1L, HMGN4, CD248, DUSP28, PTOV1-AS2, CCDC107, GAB3, SNORD105, NKG7, RAB8A, IL19, PSD, FBXL15, RARA-AS1, IFITM2, IFITM1, FBLN2,
CCDC97, CCDC57, ETFB, HYAL2, MIR192, TAPBPL, YIF1A, CD27-AS1, ANGPTL6, SLC25A11, RREB1, MIR194-2, H3C3, PIK3C2B, MRPL53, ACY3, GPAA1, ZNF487, RNF167, CNIH2, BACH2, ACAP1, PTTG1IP, CYC1, TRAJ10,
HERPUD1, BTBD19, IL10RA, ELOVL5, RN7SKP9, PITPNC1, HM13-AS1, NOSIP, MIR4724, RNU6-118P, GADD45B, RPS16, TXNIP, RAB1B, CD47, LINC01841, PLXDC1, TMCO1, NXF1, MIR6731, MAF1, C1QTNF6, SDF2L1, MIR6847, JADE2,
PCBP1, ORAI1, SUPT5H, SNORD105B, YY1, RNF213, UNC13D, TRIM14, CFLAR, GCSAM, RPS19, TPI1, TMEM179B, NOL3, PITPNM1, PA2G4, CLCF1, H1-4, RN7SL513P, GM2A, UCK2, CHMP7, NFKBIE, MIR4749, PLA2G15,
TMEM223, FASLG, FOXN3, PSME1, TMEM151A, HSF4, HEXIM2, MIR6514, EXOSC4, RPS11, SLC27A5, MIR6748, NFKBID, DYNLT4, HES7, HCST, TRAJ11, TMEM205, TAMALIN, RAB3D, SSH3, ZNF689, TMEM115, TPCN1, DRC10,
DLGAP1-AS2, MIR301B, RNA5SP383, POU2F2, GLI1, UBASH3B, DDA1, P2RY11, NSMCE1, ANTKMT, CD27, MIR130B, AP3M2, ABTB3, SH2D1A, ABHD8, MDS2, CHIT1, CCDC159, PROCA1, PTOV1-AS1, LINC01260, TNS4, TRAJ12, CCDC69,
SH3BGRL3, TOB2, EFNA3, UQCC3, ITPKB-IT1, MYB-AS1, PRR12, SNORD35B, CORO6, MRGBP, LBHD1, VPS37B, IRF9, NFATC3, TAF6L, TAF6, METTL23, CNPY4, JMJD6, MARS1, TRADD, RN7SL756P, ZNF846, COTL1, ARMC12,
SLC34A1, GTF3A, LINC01700, CD28, NCAPH2, SNORA57, CSKMT, C11orf98, PTOV1, RHOT2, MIR194-2HG, YBX2, FBXL8, NRON, RNU4-84P, HSPB6, RN7SKP107, GPR183, PROSER3, MAL, VPS9D1, UBAC2, LRRC23, METRN, LMF2,
ARID1A, STAT5B, UBAC2-AS1, ZNF276, WDR90, KLC2, WDR97, TEDC1, BIRC3, SNORD22, RN7SL215P, STAT1, RN7SL34P, CD81-AS1, HSD17B1, PRCC, TRAJ13, CRIP1, ALYREF, STUB1, USP5, SHARPIN, CDCA3, RNU6-952P, MIR548O,
ANAPC11, GRAMD4, ARPP21, ACSS1, MZF1, MBLAC1, MIR4645, ACAD8, GRK5, THYN1, FOSL2, FTSJ3, H2AX, LINC01629, PPP1R37, RAD21, CCDC116, CDK2AP2, CXCR5, SNORD30, MIR1238, MIR3610, MIR425, RNA5SP127, ZNF837,
GGA3, SLC2A1-DT, VAT1, NDUFAF3, MT-ND3, MT-TG, MT-TR, EML2, MT-ND4L, MTA2, JMJD8, VPS9D1-AS1, PLPPR2, SLC35B1, MT-ND4, MIR191, ISG15, IFITM3, TTC39C-AS1, MFSD11, SLC2A1, RND2, TMBIM1, EFNA4, DCST2,
MT-CO3, TRIM47, DCST1, MIR636, HES4, TIFA, FITM1, CUEDC2, RAD21-AS1, SOX15, INTS5, MIR150, MRPS7, RHBDL1, MT-ATP6, DAND5, SMIM3, CHD4, C15orf62, MT-ATP8, SMARCD2, MT-TH, MT-TK, GRK5-IT1, RNU7-61P,
MT-TS2, ITGB7, GANAB, MIR4738, MT-TL2, SRSF2, HAGHL, MT-ND5, TRAJ14, CCDC78, LINC02481, MUC1, PSMC5, FBXL12, UNK, RNU7-140P, CAMK4, LTBP4, SPN, UBL5, MT-CO2, MT-TD, MT-TS1, LINC02205, RPL29,
LINC01366, RIN1, GEMIN7-AS1, DLGAP1-AS1, ALPK1, RNA5SP257, ATG101, SNORD28, CXXC5-AS1, SURF2, JAML, SURF1, FBXL16, UBXN1, STMN3, SEC31B, HIF1AN, EML2-AS1, NDUFB8, ENO2, SLC15A4, RPL18, RTEL1, STK17A, PNP,
SNAI3, CMTM2, DAD1, SSBP4, SNORD27, RNF126, MT-CO1, MT-TY, MT-TC, TESPA1, CHSY1, MT-TN, LINC01775, RNF157, GCHFR, SPHK2, MT-TA, PPP1R35, SIN3A, NAGLU, NOS3, DALRD3, YDJC, MT-TW, ATP2B4,
AZIN1, TTC31, NPDC1, SNORD26, RNA5SP473, ITPKB-AS1, WDR24, TMEM234, COASY, ZNF497, ITGA4, S100P, SLC16A13, EIF3I, SNORD25, H3-3B, SPATA2L, LYL1, CCDC142, GUK1, ICAM2, ARHGAP9, LAMP2, LINC01973, SLC12A6,
ALOXE3, OGFR, PIH1D1, SNHG1, MT-ND2, SNORD36C, AEBP1, MT-TM, MT-TQ, MIR92B, RN7SL836P, MT-TI, SNORD36A, KLHDC4, ATOSB, TYROBP, SNORD36B, LAMTOR4, NPB, DPH1, SLC3A2, ALDH16A1, SNORD24, EFHD2, JUN,
DEPP1, SLC25A22, MRPL24, C2CD2L, PIP4P1, MIR4666A, USP7, ZBED4, SQSTM1, MAFK, DCST1-AS1, OGFR-AS1, JUN-DT, RPS5, MT-ND1, MGAT4B, MT-TL1, LINC00184, MIR4648, IRF2BP1, MIR647, PYM1, COXFA4L2, MCM7, RPL7A,
PIPOX, KCNH2, MT-ND6, HMBS, MIR4754, POLR2G, AP4M1, MED22, RUNX3, TBX6, MT-TE, MT-CYB, BAX, BAZ2A, PIK3CD, ALDOA, GPR132, CD81, FBXL18, ATG16L2, ANKZF1, MLXIP, ATG9A, PLK3, AGRN,
MNT, PPP4C, IGF2R, PGAM2, NTSR1, PHF12, CXXC5, RTEL1-TNFRSF6B, LINC01814, GALM, RNU6-454P, RARRES2, CSNK1G2, ADAM15, MIR6782, LINC02482, TGFBR2, GNGT2, PANO1, BMF-AS1, BRMS1, MIR330, NOP10, SPAG7, TRAJ16,
SNAI3-AS1, WDR6, PDCD4, RNU2-6P, STOML2, NUTM1, MVD, ABI3, DCDC2B, IQCC, PDCD4-AS1, FAS, ABCB6, LAT, SENP3-EIF4A1, NLRP6, PIGV, STAU2, MIR4658, NAPA-AS1, KPTN, ATG9B, MIR4632, ZNF692, ENO1-AS1,
LINC01307, SEMA7A, ACTA2, MATN1, CYTH4, IL7R, PIK3CD-AS1, ENO1, HMGA1, MATCAP1, E2F3, REC8, ATP6V0E2, SH2B3, CHST12, SLAMF7, ZG16, TRAPPC14, RINL, MAP3K11, MT-RNR2, PSTPIP1, ANO8, CDC25B, RNU7-14P,
QPRT, RNU5E-6P, MT-TV, GTPBP3, BYSL, PCNX3, BTBD2, MT-TT, MED20, MIR1914, CENPB, RN7SL541P, GRAMD1A, SIPA1, FCGRT, FYCO1, MT-TP, MAP3K8, RNF166, SKAP1, TOB1, ITPRIP, TMEM151B, RNU5F-1, CTU2,
DGKA, RNA5SP40, EML3, AQP3, STAG3, GPC2, VAV1, ZBP1, ROM1, LMNB2, FNBP1, RNU5D-1, ZC3H4, ZBTB32, SHMT2, ATP5IF1, ABALON, SH3BP5, MIR146B, LIF, CD2, MIR6775, ATXN7L3, PXYLP1, ARRB2,
NR4A3, MIR4480, SAE1
